# Detroit562

Organism: Homo sapiens
Source: Harmonizome dataset Sanger Dependency Map Cancer Cell Line Proteomics
Set type: cell line
Association: gene-cell line associations by differential expression of genes across cell lines
Measurement: protein expression by mass spectrometry

Higher abundance (99):
- ZNF292 (zinc finger protein 292)
- NDUFAF7 (NADH:ubiquinone oxidoreductase complex assembly factor 7)
- CD59 (CD59 molecule (CD59 blood group))
- TK1 (thymidine kinase 1)
- SLC7A5 (solute carrier family 7 member 5)
- PRPF18 (pre-mRNA processing factor 18)
- TMEM165 (transmembrane protein 165)
- SF3B4 (splicing factor 3b subunit 4)
- NAT10 (N-acetyltransferase 10)
- DHCR7 (7-dehydrocholesterol reductase)
- NDUFA3 (NADH:ubiquinone oxidoreductase subunit A3)
- TMX2 (thioredoxin related transmembrane protein 2)
- GALNT7 (polypeptide N-acetylgalactosaminyltransferase 7)
- DDX19A (DEAD-box helicase 19A)
- SLC6A16 (solute carrier family 6 member 16)
- OXA1L (OXA1L mitochondrial inner membrane insertase)
- STRN (striatin)
- NUP62 (nucleoporin 62)
- SCD (stearoyl-CoA desaturase)
- GRSF1 (G-rich RNA sequence binding factor 1)
- CAV1 (caveolin 1)
- VN1R110P (vomeronasal 1 receptor 110 pseudogene)
- GATB (glutamyl-tRNA amidotransferase subunit B)
- CTNNA2 (catenin alpha 2)
- GNG10 (G protein subunit gamma 10)
- RWDD1 (RWD domain containing 1)
- PIGR (polymeric immunoglobulin receptor)
- CAV2 (caveolin 2)
- TJP1 (tight junction protein 1)
- SLC1A3 (solute carrier family 1 member 3)
- PPFIA1 (PPFI scaffold protein A1)
- C1QBP (complement C1q binding protein)
- RAB1B (RAB1B, member RAS oncogene family)
- DNM1 (dynamin 1)
- MRPS31 (mitochondrial ribosomal protein S31)
- CEBPZ (CCAAT enhancer binding protein zeta)
- SCPEP1 (serine carboxypeptidase 1)
- EHBP1L1 (EH domain binding protein 1 like 1)
- KDM2A (lysine demethylase 2A)
- PTCD3 (pentatricopeptide repeat domain 3)
- DNAJB11 (DnaJ heat shock protein family (Hsp40) member B11)
- UGGT1 (UDP-glucose glycoprotein glucosyltransferase 1)
- MKI67 (marker of proliferation Ki-67)
- PRPF8 (pre-mRNA processing factor 8)
- EIF2AK2 (eukaryotic translation initiation factor 2 alpha kinase 2)
- PSPC1 (paraspeckle component 1)
- SHMT2 (serine hydroxymethyltransferase 2)
- MYO1C (myosin IC)
- SF3B2 (splicing factor 3b subunit 2)
- BCL2L13 (BCL2 like 13)
- ZFPL1 (zinc finger protein like 1)
- COX7A2L (cytochrome c oxidase subunit 7A2 like)
- REEP5 (receptor accessory protein 5)
- ATL2 (atlastin GTPase 2)
- PDHX (pyruvate dehydrogenase complex component X)
- TIMM9 (translocase of inner mitochondrial membrane 9)
- SIDT1 (SID1 transmembrane family member 1)
- PTGS2 (prostaglandin-endoperoxide synthase 2)
- SPTLC2 (serine palmitoyltransferase long chain base subunit 2)
- MTDH (metadherin)
- TRIM16 (tripartite motif containing 16)
- CAPN7 (calpain 7)
- TMEM126B (transmembrane protein 126B)
- LRPPRC (leucine rich pentatricopeptide repeat containing)
- CSNK2A2 (casein kinase 2 alpha 2)
- LOC105375028 (uncharacterized LOC105375028)
- CAPRIN1 (cell cycle associated protein 1)
- HLA-F (major histocompatibility complex, class I, F)
- NPC2 (NPC intracellular cholesterol transporter 2)
- YWHAE (tyrosine 3-monooxygenase/tryptophan 5-monooxygenase activation protein epsilon)
- CNOT12 (CCR4-NOT transcription complex subunit 12)
- SRP72 (signal recognition particle 72)
- SLC25A4 (solute carrier family 25 member 4)
- YJU2 (YJU2 splicing factor homolog)
- MCTP1 (multiple C2 and transmembrane domain containing 1)
- CD44 (CD44 molecule (IN blood group))
- SPAG1 (sperm associated antigen 1)
- SART1 (spliceosome associated factor 1, recruiter of U4/U6.U5 tri-snRNP)
- CDK11B (cyclin dependent kinase 11B)
- CAPN1 (calpain 1)
- WWC1 (WW and C2 domain containing 1)
- CD47 (CD47 molecule)
- DCUN1D5 (defective in cullin neddylation 1 domain containing 5)
- MRPL35 (mitochondrial ribosomal protein L35)
- TRIP4 (thyroid hormone receptor interactor 4)
- LOC105373961
- CERS6 (ceramide synthase 6)
- MET (MET proto-oncogene, receptor tyrosine kinase)
- TMEM123 (transmembrane protein 123)
- BID (BH3 interacting domain death agonist)
- HIF1AN (hypoxia inducible factor 1 subunit alpha inhibitor)
- CHORDC1 (cysteine and histidine rich domain containing 1)
- CAT (catalase)
- TIMM22 (translocase of inner mitochondrial membrane 22)
- PRSS23 (serine protease 23)
- YAP1 (Yes1 associated transcriptional regulator)
- RTN4IP1 (reticulon 4 interacting protein 1)
- CSTF3 (cleavage stimulation factor subunit 3)
- MYO1B (myosin IB)

Lower abundance (97):
AAGAB ACBD6 AKAP17A AKT2 ALDH1B1 AMPD2 APPL1 ARID1B ARMC1 ATAT1 BANP BMP2K C1orf52 CCDC88C CDC42SE1 CHMP4C CLMN CUTC CWC25 CYP4F11 DOK3 DTNA ENDOG FBXO30 FKBP1A
FRA1D FYTTD1 GCA GIT1 HAUS6 HS2ST1 IAH1 IFIT5 IGBP1 IRAK4 IRF2BP1 ITPA KIAA1143 KRI1 KRT24 KTI12 LIMD1 LRCH1 MAD2L1 MAEA MANBA MGST3 MICA MOXD1 MSH3
MUC20 MXRA7 NFIA NFKB2 OPLAH OR4A7P PCYT1B PDRG1 PEX6 PGS1 PHACTR4 PHC2 PIGX PIK3C2A PLBD1 PRKAR2B PRR15 RABGGTA RBM38 RNF214 RPP40 RPS27L RPS3P1 SCAND3 SLC1A4
SUPT20HL1 TADA2B TANC1 TARBP2 TIMM17B TNPO2 TRMT1 TSEN15 TTF2 TTI2 TUBB2A UBE2B UBE2Q1 URI1 URM1 VCPIP1 WDR59 YIPF1 ZCCHC3 ZFYVE19 ZKSCAN1 ZNF579

Link: https://cellmodelpassports.sanger.ac.uk/passports/SIDM00831
